cellular response to calcium ion
Gallus gallus, Gene Ontology annotations

Any process that results in a change in state or activity of a cell (in terms of movement, secretion, enzyme production, gene expression, etc.) as a result of a calcium ion stimulus.

Identifier: GO:0071277
Synonyms: cellular response to Ca2+ ion
Parent terms: is a response to calcium ion; is a cellular response to metal ion
Aspect: biological process
Evidence codes: IBA biological aspect of ancestor; IEA electronic annotation; ISS sequence or structural similarity

Genes annotated directly (5):
- GUCA1A (guanylate cyclase activator 1A): involved in, ISS
- CPNE3 (copine 3): involved in, IBA; IEA
- CAPN3 (calpain 3): involved in, IEA; ISS
- CPNE7 (copine VII): involved in, IBA; IEA
- CPNE1 (copine 1): involved in, IBA; IEA

Genes annotated directly: involved in, IEA (23):
- GUCA1C (guanylate cyclase activator 1C)
- SMPD1 (sphingomyelin phosphodiesterase 1)
- ITPKC (inositol-trisphosphate 3-kinase C)
- MICU2 (mitochondrial calcium uptake 2)
- CPNE2 (copine 2)
- ACER1 (alkaline ceramidase 1)
- RASAL1 (RAS protein activator like 1)
- BRAF (B-Raf proto-oncogene, serine/threonine kinase)
- PPIF (peptidylprolyl isomerase F)
- MEF2A (myocyte enhancer factor 2A)
- ECT2 (epithelial cell transforming 2)
- ADD1 (adducin 1)
- KCNH1 (potassium voltage-gated channel subfamily H member 1)
- MICU3 (mitochondrial calcium uptake family member 3)
- RASA4B (RAS p21 protein activator 4B)
- NEUROD2 (neuronal differentiation 2)
- CRHBP (corticotropin releasing hormone binding protein)
- LGMN (legumain)
- PRKAA2 (protein kinase AMP-activated catalytic subunit alpha 2)
- CARF (calcium responsive transcription factor)
- HPCA (hippocalcin)
- TRPM2 (transient receptor potential cation channel subfamily M member 2)
- ITPKA (inositol-trisphosphate 3-kinase A)

Genes annotated directly: involved in, IBA (4):
- ADGRV1 (adhesion G protein-coupled receptor V1)
- CPNE8 (copine 8)
- CPNE9 (copine family member 9)
- LOC101748755 (copine-5-like)
